Organism: Arabidopsis thaliana
Source: Gene Ontology annotations
Aspect: biological process
Further genes annotated only to more specific terms: 1422
Evidence codes: IEA electronic annotation; IGI genetic interaction; IMP mutant phenotype

Genes annotated directly (10):
- AT1G15330 (Cystathionine beta-synthase (CBS) protein): acts upstream of or within, IMP PMID:21533063
- CBSX4 (Cystathionine beta-synthase (CBS) family protein): acts upstream of or within, IMP PMID:21533063
- HAT1 (Homeobox-leucine zipper protein 4 (HB-4) / HD-ZIP protein): acts upstream of or within, IGI with CRC PMID:22409594
- KIN10 (SNF1 kinase homolog 10): acts upstream of or within, IMP PMID:17671505
- MYB120 (myb domain protein 120): involved in, IEA
- MYB33 (myb domain protein 33): involved in, IEA
- MYB65 (myb domain protein 65): involved in, IEA
- PIP5K2 (phosphatidylinositol-4-phosphate 5-kinase 2): acts upstream of or within, IMP PMID:19903693
- YSL1 (YELLOW STRIPE like 1): acts upstream of or within, IGI with YSL3 PMID:20625001
- YSL3 (YELLOW STRIPE like 3): acts upstream of or within, IGI with YSL1 PMID:20625001

GO term: developmental process involved in reproduction
A developmental process in which a progressive change in the state of some part of an organism, germline or somatic, specifically contributes to its ability to form offspring.
Identifier: GO:0003006
Parent terms: is a reproductive process; is a developmental process
Child terms with annotated genes: embryo sac egg cell differentiation (4); embryo development ending in seed dormancy (427); pollen tube growth (150); longitudinal axis specification (9); endosperm development (35); root meristem specification (6); primary shoot apical meristem specification (12); specification of floral organ identity (14); seed dormancy process (42); synergid death (5); seed coat development (58); floral organ abscission (27); vegetative to reproductive phase transition of meristem (188); anther wall tapetum cell fate specification (1); nectary development (2); seed maturation (70); inflorescence meristem growth (2); floral meristem growth (1); floral meristem determinacy (17); apical cell fate commitment (1); sexual sporulation (45); pollen sperm cell differentiation (36); inflorescence morphogenesis (5); seed morphogenesis (11); floral organ development (260); floral whorl development (208); flower morphogenesis (11); floral organ morphogenesis (48); floral organ formation (25); floral whorl morphogenesis (1); flower formation (1); flower structural organization (6); style development (2); stigma development (6); plant ovule development (62); plant ovule morphogenesis (2); embryonic meristem development (29); fruit morphogenesis (8); establishment of floral organ orientation (1); reproductive structure development (1155); anther development (73); anther wall tapetum morphogenesis (8); anther wall tapetum formation (3); anther wall tapetum cell differentiation (3); anther wall tapetum development (25); acquisition of desiccation tolerance in seed (2); specification of floral organ number (4); pollen tube development (231); integument development (12); stamen filament development (14); ovary septum development (1); fruit septum development (1); stomium development (1)
